# TG(20:4(8Z,11Z,14Z,17Z)/18:2(9Z,12Z)/20:5(5Z,8Z,11Z,14Z,17Z))

Organism: Homo sapiens
Source: Harmonizome dataset HMDB Metabolites of Enzymes
Set type: metabolite
Association: protein-metabolite associations by manual literature curation
Measurement: association by literature curation

Genes (34):
APOA1, APOA4, APOA5, APOB, APOC3, APOE, CD36, CEL, CES1, CETP, CPT1A, CPT1B, CPT2, DGAT1, DGAT2, LIPA, LIPC, LIPE, LIPF, LIPG, LPL, MGLL, MOGAT1, MOGAT2, MOGAT3,
MTTP, P4HB, PLB1, PNLIP, PNLIPRP1, PNLIPRP2, PNPLA3, PNPLA4, SLC27A1

Link: http://www.hmdb.ca/metabolites/HMDB55612
